Ritscher-Schinzel syndrome
Homo sapiens, Alliance of Genome Resources disease annotations

A syndrome characterized by craniofacial (prominent occiputal and forehead, hypertelorism, ocular coloboma, cleft palate), cerebellar (Dandy-Walker malformation, cerebellar vermis hypoplasia) and cardiac (tetralogy of Fallot, atrial and ventricular septal defects) anomalies.

Identifier: DOID:0060565
Synonyms: 3C syndrome; CCC dysplasia; craniocerebellocardiac dysplasia; Dandy-Walker-like malformation with atrioventricular septal defect; RTSC
Parent terms: is a monogenic disease; is a atrial heart septal defect; is a Dandy-Walker syndrome; is a Multiple Abnormalities; is a Craniofacial Abnormalities
Child terms with annotated genes: Ritscher-Schinzel syndrome 1 (1); Ritscher-Schinzel syndrome 2 (1)
Evidence codes: IAGP association of genotype and phenotype; IEA electronic annotation

Associated genes (2):
- DPYSL5 (dihydropyrimidinase like 5): implicated, IAGP
- VPS35L (VPS35 endosomal protein sorting factor like): implicated via orthology, IEA based on Vps35l (Mmu) | implicated, IAGP

Further genes annotated to more specific terms (2):
CCDC22 WASHC5
